Gene set: MP_ABNORMAL_SPINDLE_ASSEMBLY_IN_FEMALE_MEIOSIS
Species: Mus musculus
Database: MSigDB 2026.2.Mm, Mammalian Phenotype Ontology
Description: any anomaly in the aggregation, arrangement and bonding together of a set of components to form the spindle during a meiotic cell cycle in females
Exact source: MP:0014445

Members (6):
- Dicer1 (dicer 1, ribonuclease type III)
- Hormad1 (HORMA domain containing 1)
- Pabpc1l (poly(A) binding protein, cytoplasmic 1-like)
- Patl2 (protein associated with topoisomerase II homolog 2 (yeast))
- Trp73 (transformation related protein 73)
- Ubb (ubiquitin B)
